regional gastric metaplasia
Mus musculus, Mouse Genome Informatics, Mammalian Phenotype annotations of single-gene genotypes

localized areas of the stomach in which there is a change from one adult cell type to another adult cell type

Identifier: MP:0005214
Parent terms: is a gastric metaplasia

Genes whose perturbation gives this phenotype (1):
- Neurog3 (neurogenin 3): Neurog3<tm1(EGFP)Khk>/Neurog3<tm1(EGFP)Khk> PMID:12080087
